Disease: Ritscher-Schinzel syndrome
Species: Caenorhabditis elegans
Database: Alliance of Genome Resources disease annotations
Description: A syndrome characterized by craniofacial (prominent occiputal and forehead, hypertelorism, ocular coloboma, cleft palate), cerebellar (Dandy-Walker malformation, cerebellar vermis hypoplasia) and cardiac (tetralogy of Fallot, atrial and ventricular septal defects) anomalies.
Identifier: DOID:0060565
Synonyms: 3C syndrome; CCC dysplasia; craniocerebellocardiac dysplasia; Dandy-Walker-like malformation with atrioventricular septal defect; RTSC
Parent terms: is a monogenic disease; is a atrial heart septal defect; is a Dandy-Walker syndrome; is a Multiple Abnormalities; is a Craniofacial Abnormalities
Child terms with annotated genes: Ritscher-Schinzel syndrome 1 (1); Ritscher-Schinzel syndrome 2 (1)
Evidence codes: IEA electronic annotation

Associated genes (4):
- unc-33 (Amidohydrolase-related domain-containing protein;Protein unc-33): implicated via orthology, IEA based on DPYSL5 (Hsa)
- dhp-1 (Dihydropyrimidinase 1): implicated via orthology, IEA based on DPYSL5 (Hsa)
- F26G1.1 (VPS35 endosomal protein sorting factor-like): implicated via orthology, IEA based on VPS35L (Hsa), Vps35l (Mmu)
- dhp-2 (Dihydropyrimidinase 2): implicated via orthology, IEA based on DPYSL5 (Hsa)

Further genes annotated to more specific terms (2):
R08E3.3, wshc-5
